Organism: Bos taurus
Source: Gene Ontology annotations
Aspect: molecular function
Evidence codes: IBA biological aspect of ancestor; IEA electronic annotation

Genes annotated directly (1):
- LIAS (lipoic acid synthetase): enables, IEA; IBA

GO term: lipoate synthase activity
Catalysis of the reaction: [[Fe-S] cluster scaffold protein carrying a second [4Fe-4S]2+ cluster] + N(6)-octanoyl-L-lysyl-[protein] + 2 oxidized [2Fe-2S]-[ferredoxin] + 2 S-adenosyl-L-methionine + 4 H+ = [[Fe-S] cluster scaffold protein] + N(6)-[(R)-dihydrolipoyl]-L-lysyl-[protein] + 4 Fe3+ + 2 hydrogen sulfide + 2 5'-deoxyadenosine + 2 L-methionine + 2 reduced [2Fe-2S]-[ferredoxin].
Identifier: GO:0016992
Synonyms: lipoic acid synthase
Parent terms: is a sulfurtransferase activity
